# poly(A)-specific ribonuclease activity

Organism: Homo sapiens
Source: Harmonizome dataset GO Molecular Function Annotations 2025
Set type: molecular function
Association: gene-molecular function associations from curated gene annotations
Measurement: association by literature curation

Catalysis of the exonucleolytic cleavage of poly(A) to 5'-AMP. (Gene Ontology, GO_0004535)

Genes (13):
CNOT1, CNOT2, CNOT6, CNOT6L, CNOT7, CNOT8, NLRP4, NOCT, PAN3, PARN, PDE12, PNLDC1, TOE1

Link: http://amigo.geneontology.org/amigo/term/GO:0004535
